histone H3R17 arginine deiminase activity (GO:0140797)
Homo sapiens, miEAA, GO Annotations indirect mature

microRNAs (9):
hsa-miR-3190-5p, hsa-miR-335-5p, hsa-miR-3675-3p, hsa-miR-3926, hsa-miR-4738-3p, hsa-miR-4786-5p, hsa-miR-548s, hsa-miR-6801-5p, hsa-miR-6849-3p
